POU3F1
Homo sapiens, miEAA, miRTarBase mature

microRNAs (38):
hsa-miR-1207-5p, hsa-miR-1247-3p, hsa-miR-129-5p, hsa-miR-146a-5p, hsa-miR-146b-5p, hsa-miR-1908-5p, hsa-miR-1909-3p, hsa-miR-3140-3p, hsa-miR-3180, hsa-miR-3180-3p, hsa-miR-3183, hsa-miR-3196, hsa-miR-328-5p, hsa-miR-3909, hsa-miR-4279, hsa-miR-4434, hsa-miR-4516, hsa-miR-4531, hsa-miR-4680-5p, hsa-miR-4723-3p, hsa-miR-4763-3p, hsa-miR-4787-5p, hsa-miR-486-3p, hsa-miR-5703, hsa-miR-663a,
hsa-miR-6721-5p, hsa-miR-6722-3p, hsa-miR-6769b-3p, hsa-miR-6787-5p, hsa-miR-6816-5p, hsa-miR-6845-3p, hsa-miR-6852-3p, hsa-miR-6885-3p, hsa-miR-6885-5p, hsa-miR-7110-3p, hsa-miR-7111-3p, hsa-miR-7153-5p, hsa-miR-7704
